Organism: Mus musculus
Source: miEAA, GO Annotations indirect mature

microRNAs (15):
- mmu-miR-1190
- mmu-miR-129-5p
- mmu-miR-15a-5p
- mmu-miR-15b-5p
- mmu-miR-16-5p
- mmu-miR-1906
- mmu-miR-1907
- mmu-miR-195a-5p
- mmu-miR-1968-5p
- mmu-miR-214-3p
- mmu-miR-322-5p
- mmu-miR-497a-5p
- mmu-miR-709
- mmu-miR-761
- mmu-miR-883a-5p

microRNA set: transforming growth factor beta production (GO:0071604)
